Organism: Caenorhabditis elegans
Source: Gene Ontology annotations
Aspect: molecular function
Evidence codes: EXP inferred from experiment; IBA biological aspect of ancestor; IEA electronic annotation

Genes annotated directly (3):
- K08B12.3 (Haloacid dehalogenase-like hydrolase domain-containing protein 2): enables, IEA
- lhpp-1: enables, IEA; IBA
- pyp-1 (Inorganic pyrophosphatase 1): enables, EXP PMID:17981157; IEA; IBA

GO term: inorganic diphosphate phosphatase activity
Catalysis of the reaction: diphosphate + H2O = H+ + 2 phosphate.
Identifier: GO:0004427
Synonyms: inorganic diphosphatase activity
Parent terms: is a pyrophosphatase activity
